Organism: Homo sapiens
Source: Enrichr library Rummagene transcription factors
Set type: gene sets mined from supplementary tables of open-access papers
Resource: https://rummagene.com/

Genes (93):
ACE, AMPD1, AP4B1, APPBP2, ARFGEF2, ATP1A1, ATP2C2, BCAS1, BCAS3, BMP7, BRIP1, CA4, CACNA1S, CASQ2, CHCT1, CMIP, CSDE1, CTCFL, CYP24A1, DEFB118, DENND2C, DGCR6, DGCR6L, DOK5, EFCAB3,
EYA2, FOXA1, HCK, HEATR6, HIPK1, HMCN1, HYDIN, INTS2, JDP2, KCND3, KLHL36, KTN1, LRCH1, MED13, NCOA3, NGF, NHLH2, NPEPL1, NTNG1, OLFML3, PARD6B, PDE4DIP, PECAM1, PFDN4, PLCG2,
PMEPA1, PPM1D, PPM1E, PREX1, PRMT6, PTPN22, RAB22A, RAD51C, RIPOR3, RPS6KB1, RTEL1, S100A11, SKA2, SLC22A15, SLC25A24, SLC27A2, SPO11, STX16, SULF2, SYCP1, SYT6, TBX2, TBX4, TEX14, TMEM260,
TRIM33, TRIM37, TSPAN2, TUBD1, USP32, USP6, VANGL1, VAPB, VAV3, VMP1, XKR7, XPR1, ZBP1, ZC2HC1C, ZDHHC13, ZDHHC7, ZMYND8, ZNF217

Set: PMC3500769-srep00875-s3.xls-MYC-Time 1 MYC
Study: PMC3500769
